Compound: PD089935
Species: Homo sapiens
Database: Probes & Drugs

Targets (4):
- DRD2 (dopamine receptor D2): cellular pActivity 4.34
- DRD3 (dopamine receptor D3): cellular pActivity 4.17
- DRD4 (dopamine receptor D4): cellular pActivity 7.41
- DRD1 (dopamine receptor D1): biochemical pActivity 4.23
